Gene list: rab5a
Organism: Homo sapiens
Source: Harmonizome dataset GeneRIF Biological Term Annotations
Set type: biological term
Association: gene-biological term associations from literature-supported statements describing functions of genes
Measurement: association by literature curation
RAB5A, member RAS oncogene family.  (NCBI Entrez Gene Database, 5868)

Genes (15):
APPL1, EEA1, EGF, EGFR, EMC6, F2RL1, KDR, MIR101-1, MMP14, RAB14, RAB1A, RAB5A, RAB5B, RAB7A, RAB8A
